microRNA set: SYNE3
Species: Homo sapiens
Database: miEAA, NPInter mature

microRNAs (1):
- hsa-miR-328-3p
